abolished positive regulation of protein kinase activity
Schizosaccharomyces pombe, PomBase single-locus phenotype annotations

A regulation phenotype observed in the vegetative growth phase of the life cycle in which positive regulation of a protein kinase activity does not occur.

Identifier: FYPO:0004918
Synonyms: abolished positive regulation of protein kinase activity during vegetative growth; positive regulation of protein kinase activity abolished
Parent terms: is a abnormal regulation of catalytic activity

Genes whose perturbation gives this phenotype (4):
- cdc42 (Rho family GTPase Cdc42): cdc42-T17N (amino_acid_mutation, Not assayed or wild type, Western blot assay) PMID:9660818
- hsk1 (Dbf4(Dfp1)-dependent protein kinase Hsk1): hsk1-K130S (amino_acid_mutation, Not assayed or wild type, Enzyme assay data) PMID:11402029; hsk1-K129R-K130S (amino_acid_mutation, Not assayed or wild type, Enzyme assay data) PMID:11402029; hsk1-K129R (amino_acid_mutation, Not assayed or wild type, Enzyme assay data) PMID:11402029
- cdc23 (MCM-associated protein Mcm10): cdc23-ND3 (partial_amino_acid_deletion, Not assayed or wild type, Enzyme assay data) PMID:12604790; cdc23-CD1 (partial_amino_acid_deletion, Not assayed or wild type, Enzyme assay data) PMID:12604790; cdc23-ND4 (partial_amino_acid_deletion, Not assayed or wild type, Enzyme assay data) PMID:12604790
- dfp1 (Hsk1-Dfp1 kinase complex regulatory subunit Dfp1): him1-Del12 (partial_amino_acid_deletion, Not assayed or wild type, Enzyme assay data) PMID:11402029; him1-Del2 (partial_amino_acid_deletion, Not assayed or wild type, Enzyme assay data) PMID:11402029; him1-Del1 (partial_amino_acid_deletion, Not assayed or wild type, Enzyme assay data) PMID:11402029
